Organism: Mus musculus
Source: Gene Ontology annotations
Aspect: biological process
Evidence codes: IEA electronic annotation; ISO sequence orthology; ISS sequence or structural similarity

Genes annotated directly (1):
- Avil (advillin): involved in, ISS; IEA; ISO

GO term: regulation of diacylglycerol biosynthetic process
Any process that modulates the frequency, rate or extent of diacylglycerol biosynthetic process.
Identifier: GO:1900480
Synonyms: regulation of diacylglycerol anabolism; regulation of diacylglycerol biosynthesis; regulation of diacylglycerol formation; regulation of diacylglycerol synthesis
Parent terms: is a regulation of lipid biosynthetic process
Regulates: regulates diacylglycerol biosynthetic process
